1-phosphatidylinositol-3-kinase regulator activity
Drosophila melanogaster, Gene Ontology annotations

Modulates the activity of the enzyme 1-phosphatidylinositol-3-kinase activity.

Identifier: GO:0046935
Synonyms: 1-phosphatidylinositol 3-kinase regulator activity
Parent terms: is a kinase regulator activity
Aspect: molecular function
Evidence codes: IBA biological aspect of ancestor

Genes annotated directly (1):
- Pi3K21B (Pi3K21B): enables, IBA
